GO term: sulfate transmembrane transporter activity
Species: Escherichia coli K-12
Database: Gene Ontology annotations
Description: Enables the transfer of sulfate ions, SO4(2-), from one side of a membrane to the other.
Identifier: GO:0015116
Synonyms: sulphate transporter activity
Parent terms: is a sulfur compound transmembrane transporter activity
Child terms with annotated genes: secondary active sulfate transmembrane transporter activity (2); ABC-type sulfate transporter activity (3)
Aspect: molecular function
Evidence codes: IDA direct assay; IEA electronic annotation

Genes annotated directly (1):
- cysZ (sulfate:H(+) symporter): enables, IDA PMID:24657232; IEA

Further genes annotated to more specific terms (4):
cysA, cysU, cysW, dauA
